Organism: Canis lupus familiaris
Source: Gene Ontology annotations
Aspect: biological process
Evidence codes: IEA electronic annotation

Genes annotated directly (2):
- COLGALT1 (collagen beta(1-O)galactosyltransferase 1): involved in, IEA
- EFEMP2 (EGF containing fibulin extracellular matrix protein 2): involved in, IEA

GO term: positive regulation of collagen fibril organization
Any process that activates or increases the frequency, rate or extent of collagen fibril organization.
Identifier: GO:1904028
Synonyms: positive regulation of collagen fibril organisation; positive regulation of fibrillar collagen organization; up regulation of collagen fibril organisation; up regulation of collagen fibril organization; up regulation of fibrillar collagen organization; up-regulation of collagen fibril organisation
Parent terms: is a positive regulation of extracellular matrix organization; is a regulation of collagen fibril organization
Regulates: positively regulates collagen fibril organization
